Gene list: TG(24:1(15Z)/18:1(11Z)/22:4(7Z,10Z,13Z,16Z))
Species: Homo sapiens
Database: Harmonizome dataset HMDB Metabolites of Enzymes
Link: http://www.hmdb.ca/metabolites/HMDB52068
Set type: metabolite
Association: protein-metabolite associations by manual literature curation
Measurement: association by literature curation

Genes (34):
APOA1, APOA4, APOA5, APOB, APOC3, APOE, CD36, CEL, CES1, CETP, CPT1A, CPT1B, CPT2, DGAT1, DGAT2, LIPA, LIPC, LIPE, LIPF, LIPG, LPL, MGLL, MOGAT1, MOGAT2, MOGAT3,
MTTP, P4HB, PLB1, PNLIP, PNLIPRP1, PNLIPRP2, PNPLA3, PNPLA4, SLC27A1
